# GOBP_PHOSPHATIDYLGLYCEROL_BIOSYNTHETIC_PROCESS

Organism: Mus musculus
Source: MSigDB 2026.2.Mm, GO biological process

phosphatidylglycerol biosynthetic process

Members (6):
Crls1 Gpam Pgs1 Ptpmt1 Spata18 Tamm41

Exact source: GO:0006655
